Organism: Homo sapiens
Source: miEAA, NPInter mature

microRNAs (25):
- hsa-miR-4295
- hsa-miR-542-3p
- hsa-miR-130a-3p
- hsa-miR-10b-3p
- hsa-miR-758-3p
- hsa-miR-149-3p
- hsa-miR-140-3p
- hsa-miR-326
- hsa-miR-4676-3p
- hsa-miR-454-3p
- hsa-miR-615-3p
- hsa-miR-130b-3p
- hsa-miR-339-5p
- hsa-miR-760
- hsa-miR-3666
- hsa-miR-127-5p
- hsa-miR-877-3p
- hsa-miR-493-5p
- hsa-miR-330-3p
- hsa-miR-582-3p
- hsa-miR-301a-3p
- hsa-miR-10a-3p
- hsa-miR-19b-1-5p
- hsa-miR-489-3p
- hsa-miR-301b-3p

microRNA set: NACA
